CTD Gene-Disease Associations
Organism: Homo sapiens
Source: Harmonizome
Disease-gene interactions from manually curated literature

Myotonia Congenita: CLCN1, SCN4A
  OMIM mapping confirmed by DO. [SN]. (Human Disease Ontology, DOID_2106)
Carnitine Palmitoyltransferase II Deficiency, Late-Onset: CPT2
MERRF Syndrome: IL1A, IL1B
  OMIM mapping confirmed by DO. [SN]. (Human Disease Ontology, DOID_310)
Amyotrophic Lateral Sclerosis 6, Autosomal Recessive: FUS
Bartter syndrome, type 3: CLCNKB
  Classic Bartter syndrome is a type of Bartter syndrome (see this term), characterized by a milder clinical picture than the antenatal/infantile subtype, and presenting with failure to thrive, hypokalemic alkalosis, increased levels of plasma renin and aldosterone, low blood pressure and vascular resistance to angiotensin II. (Orphanet Rare Disease Ontology, Orphanet_93605)
Diabetes Mellitus, Transient Neonatal, 1: HYMAI, ZFP57, PLAGL1, TNDM
PULMONARY HYPERTENSION, CHRONIC THROMBOEMBOLIC, WITHOUT DEEP VEIN THROMBOSIS, SUSCEPTIBILITY TO: CTEPH1
Familial encephalopathy with neuroserpin inclusion bodies: SERPINI1
  A neurodegenerative disease that is characterized by intraneuronal inclusions of mutant neuroserpin resulting in progressive encephalopathy, dementia and seizures and has_material_basis_in a mutation in the SERPINI1 gene inherited in an in autosomal dominant pattern. (Human Disease Ontology, DOID_0050831)
Foot Deformities, Congenital: TP63, PTHLH, LMNA, FGD1
Congenital central hypoventilation syndrome: PHOX2B, EDN3, ASCL1, BDNF, RET, GDNF
  disease cluster belonging to disease group developmental (Genetic Association Database)
Aneurysm, Intracranial Berry, 3: ANIB3
Dystonia, Dopa-Responsive, due to Sepiapterin Reductase Deficiency: SPR
Keratitis, Ichthyosis, and Deafness (KID) Syndrome: GJB2
Combined Oxidative Phosphorylation Deficiency 4: TUFM
Newfoundland Rod-Cone Dystrophy: RLBP1
PARKINSON DISEASE 1, AUTOSOMAL DOMINANT: SNCA
Renal Tubular Acidosis, Distal, with Progressive Nerve Deafness: ATP6V1B1
GLUT1 DEFICIENCY SYNDROME 2: SLC2A1
Endplate Acetylcholinesterase Deficiency: COLQ
Diabetes Mellitus, Insulin-Dependent, 18: IDDM18
Respiratory Distress Syndrome, Newborn: TNNT2, MEGF10, BCL2, NR3C1
Congenital myasthenic syndrome with episodic apnea: CHAT
THROMBOPHILIA, FAMILIAL, DUE TO DECREASED RELEASE OF TISSUE PLASMINOGEN ACTIVATOR;THPH9 HYPERFIBRINOLYSIS, FAMILIAL, DUE TO INCREASED RELEASE OF TISSUE PLASMINOGEN: PLAT
Diamond-Blackfan Anemia 5: RPL35A
Isolated Growth Hormone Deficiency, Type II: GH1
Lipoprotein Glomerulopathy: APOE
Moebius syndrome 1: MBS1
Kabuki syndrome: KMT2D
  Kabuki syndrome (KS) is a multiple congenital anomaly syndrome characterized by typical facial features, skeletal anomalies, mild to moderate intellectual disability and postnatal growth deficiency. (Orphanet Rare Disease Ontology, Orphanet_2322)
Alport Syndrome, Mental Retardation, Midface Hypoplasia, and Elliptocytosis: AMMECR1, AMMEC
Long QT syndrome type 3: SCN5A
